Organism: Homo sapiens
Source: RegNetwork

Targets (1):
- PAX6 (paired box 6)

Regulator: RAX (retina and anterior neural fold homeobox)
